positive regulation of interleukin-21 production (GO:0032745)
Mus musculus, miEAA, GO Annotations indirect mature

microRNAs (18):
mmu-let-7i-5p mmu-miR-128-3p mmu-miR-129-5p mmu-miR-142a-3p mmu-miR-146a-5p mmu-miR-17-5p mmu-miR-181a-5p mmu-miR-181b-5p mmu-miR-1897-5p mmu-miR-223-3p mmu-miR-335-3p mmu-miR-34a-5p mmu-miR-34b-5p mmu-miR-410-5p mmu-miR-425-5p mmu-miR-5101 mmu-miR-692 mmu-miR-98-5p
